IDH2 (Saccharomyces cerevisiae): relations recorded in curated interaction databases

IDH2 interacts with ACO1 (IntAct) [PMID 22034500]; ADH2 (IntAct) [PMID 22034500]; ADH3 (IntAct) [PMID 22034500]; ARF1 (IntAct) [PMID 16429126]; BAT1 (IntAct) [PMID 22034500]; BAT2 (IntAct) [PMID 22034500]; CCR4 (BioGRID) [PMID 29158339]; CCT2 (IntAct) [PMID 11805837]; CCT4 (IntAct) [PMID 16429126]; CCT6 (IntAct) [PMID 16429126]; CCT8 (IntAct) [PMID 16429126]; CDC10 (IntAct) [PMID 11805837]; COX20 (BioGRID) [PMID 27550809]; COX4 (BioGRID) [PMID 23864706]; CPA2 (IntAct) [PMID 16429126]; DMC1 (IntAct) [PMID 11805837]; ENO1 (IntAct) [PMID 22034500]; GCN1 (IntAct/BioGRID) [PMID 16429126]; GSH1 (IntAct) [PMID 16429126]; HEM1 (IntAct) [PMID 22034500]; IDH1 (IntAct/BioGRID) [PMID 11042198, 11283351, 16429126, 16554755, 16884682, 18313953 and 6 more]; LEU1 (IntAct) [PMID 22034500]; MDH1 (IntAct) [PMID 22034500]; MRM1 (IntAct) [PMID 22034500]; MRP1 (IntAct) [PMID 22034500].
IDH2 interacts with MRPL15 (IntAct) [PMID 22034500]; MRPL17 (IntAct) [PMID 22034500]; MRPL23 (IntAct) [PMID 22034500]; MRPL28 (IntAct) [PMID 22034500]; MRPL3 (IntAct) [PMID 22034500]; MRPL35 (IntAct) [PMID 22034500]; MRPL49 (IntAct) [PMID 22034500]; MRPL51 (IntAct) [PMID 22034500]; MRPS35 (IntAct) [PMID 22034500]; MRPS9 (IntAct) [PMID 22034500]; NAB2 (BioGRID) [PMID 19840948]; NSG2 (BioGRID) [PMID 22940862]; OLA1 (IntAct) [PMID 16429126]; PGK1 (IntAct) [PMID 22034500]; PIM1 (IntAct/BioGRID) [PMID 11805826, 16429126]; POP1 (IntAct) [PMID 16429126]; RNR1 (IntAct) [PMID 16429126]; RPL13A (IntAct) [PMID 22034500]; RPL18A (IntAct) [PMID 16429126]; RPL3 (IntAct) [PMID 16429126]; RPL32 (IntAct) [PMID 22034500]; RPN1 (IntAct) [PMID 16429126]; RPS3 (IntAct) [PMID 16429126]; RPS5 (IntAct) [PMID 16429126, 22034500]; SDH1 (IntAct) [PMID 22034500].
IDH2 interacts with SEC63 (IntAct) [PMID 19536198]; SGF29 (BioGRID) [PMID 24307402]; SSA1 (IntAct/BioGRID) [PMID 16429126, 19536198]; SSA2 (IntAct) [PMID 16429126, 19536198, 22034500]; TIF1 (IntAct) [PMID 16429126, 22034500]; TPI1 (IntAct) [PMID 22034500].
IDH2 is affected by divalent metal cation (IntAct) [PMID 14681455, 16342968, 18256028].
IDH2 is in a complex with IDH1 (IntAct) [PMID 14681455, 16342968, 18256028].